GO term: GDP-Man:Man(1)GlcNAc(2)-PP-Dol alpha-1,3-mannosyltransferase activity
Species: Rattus norvegicus
Database: Gene Ontology annotations
Description: Catalysis of the reaction: a beta-D-Man-(1->4)-beta-D-GlcNAc-(1->4)-alpha-D-GlcNAc-diphospho-di-trans,poly-cis-dolichol + GDP-alpha-D-mannose = an alpha-D-Man-(1->3)-beta-D-Man-(1->4)-beta-D-GlcNAc-(1->4)-alpha-D-GlcNAc-diphospho-di-trans,poly-cis-dolichol + GDP + H+.
Identifier: GO:0004378
Synonyms: GDP-D-mannose:D-Man-beta-(1->4)-D-GlcNAc-beta-(1->4)-D-GlcNAc-diphosphodolichol 3-alpha-mannosyltransferase activity
Parent terms: is a alpha-1,3-mannosyltransferase activity; is a GlcNAc(2)-PP-Dol mannosyltransferase activity
Aspect: molecular function
Evidence codes: IEA electronic annotation; ISO sequence orthology

Genes annotated directly (1):
- Alg2 (ALG2, alpha-1,3/1,6-mannosyltransferase): enables, IEA; ISO
